Organism: Rattus norvegicus
Source: Gene Ontology annotations
Aspect: cellular component
Evidence codes: IDA direct assay

Genes annotated directly (2):
- Cit (citron rho-interacting serine/threonine kinase): located in, IDA PMID:9870942
- Slc30a1 (solute carrier family 30 member 1): located in, IDA PMID:25319628

GO term: glutamatergic postsynaptic density
The post-synaptic specialization of a glutamatergic excitatory synapse.
Identifier: GO:0099573
Synonyms: postsynaptic specialization, glutamatergic neuron-to-neuron synapse
Parent terms: is a postsynaptic density
